# retinal rod cell development

Organism: Bos taurus
Source: Gene Ontology annotations
Aspect: biological process
Evidence codes: IBA biological aspect of ancestor; IEA electronic annotation; ISS sequence or structural similarity

Development of a rod cell, one of the sensory cells in the eye that reacts to the presence of light. Rod cells contain the photopigment rhodopsin or porphyropsin and are responsible for vision in dim light.

Genes annotated directly (4):
- NRL (neural retina leucine zipper): involved in, IBA
- RORB (RAR related orphan receptor B): involved in, IEA
- RP1 (RP1 axonemal microtubule associated): involved in, IEA; ISS
- SAMD7 (sterile alpha motif domain containing 7): involved in, IEA

Identifier: GO:0046548
Parent terms: is a eye photoreceptor cell development; part of retinal rod cell differentiation
